# PAX5 (paired box 5)

Organism: Homo sapiens
Source: LncTarD

Positively regulated targets (1):
- IDH1-AS1 (IDH1 antisense RNA 1): Prostate cancer, transcriptional regulation, cell proliferation(+);apoptosis process(-); PMID 31570703

Negatively regulated targets (1):
- DLEU2 (deleted in lymphocytic leukemia 2): B-cell lymphoma, tumor-suppressive function(-); PMID 18708755
